Disease: Barber-Say syndrome
Species: Rattus norvegicus
Database: Alliance of Genome Resources disease annotations
Description: A syndrome characterized by d by the association of excessive hair growth (hypertrichosis), papery thin and fragile (atrophic) skin, outward turned eyelids (ectropion) and a large mouth (macrostomia). It is that has material basis in heterozygous mutation in the TWIST2 gene on chromosome 2q37.
Identifier: DOID:0060549
Synonyms: BBRSAY; BSS; hypertrichosis, atrophic skin, ectropion, and macrostomia
Parent terms: is a syndrome; is a hypertrichosis; is a eyelid disease; is a Skin Abnormalities; is a Hypertelorism; is a Hirsutism; is a Macrostomia
Evidence codes: IEA electronic annotation

Associated genes (1):
- Twist2 (twist family bHLH transcription factor 2): implicated via orthology, IEA based on TWIST2 (Hsa)
